Gene list: hsa-miR-4266
Species: Homo sapiens
Database: Harmonizome dataset TargetScan Predicted Nonconserved microRNA Targets
Link: http://www.targetscan.org/cgi-bin/targetscan/vert_70/targetscan.cgi?mirg=hsa-miR-4266
Set type: microRNA
Association: target gene-microRNA associations predicted using nonconserved miRNA seed sequences
Measurement: association by computational motif search

Genes (331):
DENND1B, ARHGEF38, GAD1, MYO1E, REC114, LHX9, TSFM, ACP5, GNL3L, DLX4, XRRA1, GTSF1, RAB23, ASPRV1, ELK4, MYBPC1, ZNF30, KCTD16, HEATR5B, AQP10, FSTL4, DIDO1, SASS6, F2R, ALPK3,
KRT31, PTGES3, SETD3, HLA-F, MADCAM1, GPLD1, SEC14L3, APPL2, ATP11C, ZCCHC17, CST7, RPS6KA5, SCRN3, HES1, ZNF365, TAF7L, CDC23, PAX3, LCTL, MTRNR2L3, PIGC, SLC6A5, HCRTR1, GSS, ADPRM,
SYNPO2, KCNQ1, CHMP4C, TC2N, CDT1, CLSTN2, FMO2, INKA2, ST7, KRTAP5-7, TRIM34, AK5, EIF4EBP3, IL17RA, PRP4K, NADK2, CCDC141, ANKHD1-EIF4EBP3, FETUB, VAMP7, FHAD1, SFR1, TRIM6-TRIM34, CLTC, SNX22,
ZNF76, DISC1, NOS2, STX11, SH2D2A, UQCRQ, OSBP, SEPSECS, HAUS4, RAD23A, SLAMF6, RNF103, CALHM5, EXPH5, ANO1, SIRT5, MOBP, RGSL1, PDPR, SLC35C1, RIBC1, ITSN1, PSMB2, CTDSP1, CRISP3,
NCOA7, CD79A, CIAO3, MTCL3, TMTC1, CD160, FCGRT, KIAA0408, ITPK1, PARP3, TRIM39, CSTPP1, GLP1R, ACSL5, TMEM132C, TAF11, AHNAK2, SRPRA, TPPP, NMUR1, CNST, RNF38, AARS1, MBP, NUS1,
PHYKPL, RAPH1, FLT1, FOCAD, MANSC1, SAE1, EP400, TMEM109, PRKACB, BOLL, SH3PXD2B, BDH2, KIAA0825, MUC2, ABCB9, ZFP3, RETREG1, SPN, INTS6, TRAK1, TIRAP, HPS1, CEACAM6, ALDH16A1, PLEKHM3,
FGFR2, IL22RA1, CYB5R1, MCM10, GLRA2, RETSAT, KDM2A, AGK, HNF4G, IRX6, LCP1, CXCR1, COL12A1, VAX1, ODF2L, JAK3, PIK3R5, FBXL5, ZNF678, MLYCD, KRABD3, PEAR1, DEFB132, CACTIN, RAB37,
SCAMP1, IL1R1, ZNF784, F11R, MYOG, RAB2B, TLDC2, MMP8, RBBP5, FZD2, UBAP1, FCHSD2, PRR15L, BNIP3L, C12orf76, VTA1, KLHL26, STAT5A, KATNAL2, AK3, BLOC1S4, AMZ1, TMT1A, THTPA, TICRR,
ZNRF3, HNF4A, ZNF90, GSTM5, ZSCAN23, LPL, TOR1A, SUSD1, CLDN19, PLEKHM1, TM2D2, TSTD2, WNT1, FLVCR2, TMEM139, CASP14, TBC1D3H, SLC1A2, ABI2, MTDH, WDR89, BTRC, MEX3A, DUSP3, ADCYAP1R1,
CASD1, PLPP5, PPP2R5C, SYNJ2BP-COX16, ALDH3A2, CD3G, MUC17, FAM217B, TBC1D3, GSDMA, SRGAP2, COX16, CYYR1, TNFAIP2, SNRNP48, LCE2B, FAM3B, ENOSF1, MMAA, CYP19A1, XKR8, YPEL5, CXorf38, PITPNB, ZIM2,
APBB2, BATF2, PABIR3, TM4SF20, RASSF10, MYO15A, SLC26A8, MDC1, SARS2, EIF4G2, MEPCE, C9orf40, FCGR2B, SMYD1, PPP2R1B, DAG1, HID1, KPRP, HPX, WNT8B, OGT, DCAF10, PLET1, PTPN1, ZFY,
ERBB3, CCDC148, ZNF546, CAPZA2, FAM216B, DDTL, CSTF2T, OARD1, ZFHX2, ARHGEF12, OLFML1, COXFA4, P2RY13, C22orf39, C11ORF48, HTRA2, ANKS4B, COG5, SLC10A2, DENND2A, CELF3, SPINK5, LYPD5, TXNDC5, GSTA2,
IFT38, EIF5AL1, SLC25A46, ITGB3, ZNF528, TBC1D5, PLK3, OGFOD2, PEA15, SLC2A10, GPR68, BLOC1S3, HIF3A, CLEC5A, OSBPL1A, NPNT, STIL, SMARCA4, LNX1, TBR1, RPP30, EIF5A, EIF5B, MPDZ, LHFPL5,
DOK3, ZFP30, SHISA7, TMED1, GPD1L, PARG
